Organism: Homo sapiens
Source: DisGeNET, all sources
Class: Disease or Syndrome

Score below 0.1, mostly text-mined (6):
- SHOC2 (SHOC2 leucine rich repeat scaffold protein)
- PPP1CB (protein phosphatase 1 catalytic subunit beta)
- PTPN11 (protein tyrosine phosphatase non-receptor type 11)
- CBL (Cbl proto-oncogene)
- SOS1 (SOS Ras/Rac guanine nucleotide exchange factor 1)
- TSC1 (TSC complex subunit 1)

Disease: NOONAN-LIKE/MULTIPLE GIANT CELL LESION SYNDROME (disorder)
UMLS: C1834120
